# stereocilia ankle link complex

Organism: Xenopus tropicalis
Source: Gene Ontology annotations
Aspect: cellular component
Evidence codes: IBA biological aspect of ancestor; ISS sequence or structural similarity

A complex of proteins that connect growing stereocilia in developing cochlear hair cells, composed of Vlgr1, usherin, vezatin, and whirlin.

Genes annotated directly (4):
- whrn (whirlin): part of, IBA
- pdzd7 (PDZ domain containing 7): part of, IBA
- ush1c (USH1 protein network component harmonin): part of, IBA
- vezt (vezatin, adherens junctions transmembrane protein): part of, ISS

Identifier: GO:0002142
Parent terms: is a protein-containing complex; part of stereocilia ankle link
